B cells, Spleen
Mus musculus, singleCellBase

Subtypes: Germinal center B cells; Plasmablast; Memory B cells; Plasma cell; Germinal center cell; Follicular cell; Marginal zone cell; Transitional cell; GC B cells
Papers: Activated CARD11 accelerates germinal center kinetics, promoting mTORC1 and terminal differentiation | Noninvasive ultrasound stimulation of the spleen to treat inflammatory arthritis | Preoperative stimulation of resolution and inflammation blockade eradicates micrometastases | Single-cell transcriptomics of the naked mole-rat reveals unexpected features of mammalian immunity | Murine single-cell RNA-seq reveals cell-identity- and tissue-specific trajectories of aging
Tissue: Spleen

Markers, PMID 30127060 (1):
Aicda

Markers, PMID 30127060 (1):
Xbp1

Markers, PMID 30862842 (1):
- Ms4a1 (membrane-spanning 4-domains, subfamily A, member 1)

Markers, PMID 31205032 (1):
Cd19

Markers, PMID 31751331 (4):
- Cd19 (CD19 antigen)
- Cd22 (CD22 antigen)
- Cd79a (CD79A antigen (immunoglobulin-associated alpha))
- Cd79b (CD79B antigen)

Markers, PMID 31751331 (1):
Try5

Markers, PMID 31754020 (3):
- Cd19 (CD19 antigen)
- Cd22 (CD22 antigen)
- Cd79a (CD79A antigen (immunoglobulin-associated alpha))

Markers, PMID 32086381 (3):
- Cd22 (CD22 antigen)
- Cd19 (CD19 antigen)
- Cd79a (CD79A antigen (immunoglobulin-associated alpha))

Markers, PMID 32094169 (1):
- Iglc3 (immunoglobulin lambda constant 3)

Markers, PMID 32123397 (1):
Jchain

Markers, PMID 32123397 (1):
Classified using ImmGen

Markers, PMID 32123397 (2):
Fcer2a, Klf2

Markers, PMID 32123397 (2):
Crebl2, Tcf4

Markers, PMID 32123397 (3):
Gfi1, Myb, Uhrf1

Markers, PMID 32123397 (1):
- Classified using ImmGen

Markers, PMID 32125286 (1):
- Mzb1 (marginal zone B and B1 cell-specific protein 1)

Markers, PMID 32396861 (4):
- Fas (Fas cell surface death receptor)
- GL7
- Ighd (immunoglobulin heavy constant delta)
- Ptprc (protein tyrosine phosphatase receptor type C)

Markers, PMID 32444631 (4):
Cd19 Cd38 Pax5 Ptprc
